Organism: Homo sapiens
Source: Harmonizome dataset CTD Gene-Chemical Interactions
Set type: chemical
Association: gene-chemical associations by manual literature curation
Measurement: association by literature curation

Genes (7):
BCL2 MAPK9 ACHE CASP3 MAPK8 XIAP TP53

Set: 2-(4-((dimethylamino)methyl)benzylidene)-5,6-dimethoxy-2,3-dihydroinden-1-one
Link: http://ctdbase.org/detail.go?type=chem&acc=C543150
